Organism: Homo sapiens
Source: Harmonizome dataset HMDB Metabolites of Enzymes
Set type: metabolite
Association: protein-metabolite associations by manual literature curation
Measurement: association by literature curation

Genes (120):
- AGK (acylglycerol kinase)
- AKAP13 (A-kinase anchoring protein 13)
- ARAF (A-Raf proto-oncogene, serine/threonine kinase)
- ARHGAP29 (Rho GTPase activating protein 29)
- ARHGAP45 (Rho GTPase activating protein 45)
- ARHGEF2 (Rho/Rac guanine nucleotide exchange factor 2)
- ARHGEF28 (Rho guanine nucleotide exchange factor 28)
- AWAT1 (acyl-CoA wax alcohol acyltransferase 1)
- AWAT2 (acyl-CoA wax alcohol acyltransferase 2)
- BRAF (B-Raf proto-oncogene, serine/threonine kinase)
- CDC42BPA (CDC42 binding protein kinase alpha)
- CDC42BPB (CDC42 binding protein kinase beta)
- CDC42BPG (CDC42 binding protein kinase gamma)
- CDIPT (CDP-diacylglycerol--inositol 3-phosphatidyltransferase)
- CDS1 (CDP-diacylglycerol synthase 1)
- CDS2 (CDP-diacylglycerol synthase 2)
- CEL (carboxyl ester lipase)
- CHN1 (chimerin 1)
- CHN2 (chimerin 2)
- CHPT1 (choline phosphotransferase 1)
- CIT (citron rho-interacting serine/threonine kinase)
- DAGLA (diacylglycerol lipase alpha)
- DAGLB (diacylglycerol lipase beta)
- DEF8 (differentially expressed in FDCP 8 homolog)
- DGAT1 (diacylglycerol O-acyltransferase 1)
- DGAT2 (diacylglycerol O-acyltransferase 2)
- DGAT2L6 (diacylglycerol O-acyltransferase 2 like 6)
- DGKA (diacylglycerol kinase alpha)
- DGKB (diacylglycerol kinase beta)
- DGKD (diacylglycerol kinase delta)
- DGKE (diacylglycerol kinase epsilon)
- DGKG (diacylglycerol kinase gamma)
- DGKH (diacylglycerol kinase eta)
- DGKI (diacylglycerol kinase iota)
- DGKK (diacylglycerol kinase kappa)
- DGKQ (diacylglycerol kinase theta)
- DGKZ (diacylglycerol kinase zeta)
- GAL3ST1 (galactose-3-O-sulfotransferase 1)
- GMIP (GEM interacting protein)
- KSR1 (kinase suppressor of ras 1)
- KSR2 (kinase suppressor of ras 2)
- LIPC (lipase C, hepatic type)
- LIPE (lipase E, hormone sensitive type)
- LIPF (lipase F, gastric type)
- LIPG (lipase G, endothelial type)
- LPL (lipoprotein lipase)
- MOGAT1 (monoacylglycerol O-acyltransferase 1)
- MOGAT2 (monoacylglycerol O-acyltransferase 2)
- MOGAT3 (monoacylglycerol O-acyltransferase 3)
- MYO9A (myosin IXA)
- MYO9B (myosin IXB)
- PCYT1A (phosphate cytidylyltransferase 1A, choline)
- PDZD8 (PDZ domain containing 8)
- PGS1 (phosphatidylglycerophosphate synthase 1)
- PITPNM1 (phosphatidylinositol transfer protein membrane associated 1)
- PLCB1 (phospholipase C beta 1)
- PLCB2 (phospholipase C beta 2)
- PLCB3 (phospholipase C beta 3)
- PLCB4 (phospholipase C beta 4)
- PLCD1 (phospholipase C delta 1)
- PLCD3 (phospholipase C delta 3)
- PLCD4 (phospholipase C delta 4)
- PLCE1 (phospholipase C epsilon 1)
- PLCG1 (phospholipase C gamma 1)
- PLCG2 (phospholipase C gamma 2)
- PLCH1 (phospholipase C eta 1)
- PLCH2 (phospholipase C eta 2)
- PLCZ1 (phospholipase C zeta 1)
- PLEKHM1 (pleckstrin homology and RUN domain containing M1)
- PLEKHM1P1 (pleckstrin homology and RUN domain containing M1 pseudogene 1)
- PLEKHM3 (pleckstrin homology domain containing M3)
- PLPP1 (phospholipid phosphatase 1)
- PLPP2 (phospholipid phosphatase 2)
- PLPP3 (phospholipid phosphatase 3)
- PNLIP (pancreatic lipase)
- PNLIPRP1 (pancreatic lipase related protein 1)
- PNLIPRP2 (pancreatic lipase related protein 2 (gene/pseudogene))
- PNLIPRP3 (pancreatic lipase related protein 3)
- PNPLA2 (patatin like domain 2, triacylglycerol lipase)
- PNPLA3 (patatin like domain 3, 1-acylglycerol-3-phosphate O-acyltransferase)
- PNPLA4 (patatin like domain 4, phospholipase and triacylglycerol lipase)
- PRKCA (protein kinase C alpha)
- PRKCB (protein kinase C beta)
- PRKCD (protein kinase C delta)
- PRKCE (protein kinase C epsilon)
- PRKCG (protein kinase C gamma)
- PRKCH (protein kinase C eta)
- PRKCI (protein kinase C iota)
- PRKCQ (protein kinase C theta)
- PRKCZ (protein kinase C zeta)
- PRKD1 (protein kinase D1)
- PRKD2 (protein kinase D2)
- PRKD3 (protein kinase D3)
- RACGAP1 (Rac GTPase activating protein 1)
- RAF1 (Raf-1 proto-oncogene, serine/threonine kinase)
- RAPGEF2 (Rap guanine nucleotide exchange factor 2)
- RASGRP1 (RAS guanyl releasing protein 1)
- RASGRP2 (RAS guanyl releasing protein 2)
- RASGRP3 (RAS guanyl releasing protein 3)
- RASGRP4 (RAS guanyl releasing protein 4)
- RASSF1 (Ras association domain family member 1)
- RASSF5 (Ras association domain family member 5)
- ROCK1 (Rho associated coiled-coil containing protein kinase 1)
- ROCK2 (Rho associated coiled-coil containing protein kinase 2)
- SGMS1 (sphingomyelin synthase 1)
- SGMS2 (sphingomyelin synthase 2)
- SNTG1 (syntrophin gamma 1)
- STAC (SH3 and cysteine rich domain)
- STAC2 (SH3 and cysteine rich domain 2)
- STAC3 (SH3 and cysteine rich domain 3)
- TNS2 (tensin 2)
- TRPC3 (transient receptor potential cation channel subfamily C member 3)
- TRPC6 (transient receptor potential cation channel subfamily C member 6)
- TRPC7 (transient receptor potential cation channel subfamily C member 7)
- UNC13A (unc-13 homolog A)
- UNC13B (unc-13 homolog B)
- UNC13C (unc-13 homolog C)
- VAV1 (vav guanine nucleotide exchange factor 1)
- VAV2 (vav guanine nucleotide exchange factor 2)
- VAV3 (vav guanine nucleotide exchange factor 3)

Gene list: DG(18:4(6Z,9Z,12Z,15Z)/20:4(5Z,8Z,11Z,14Z)/0:0)
Link: http://www.hmdb.ca/metabolites/HMDB07344
